GO term: endoplasmic reticulum organization
Species: Sus scrofa
Database: Gene Ontology annotations
Description: A process that is carried out at the cellular level which results in the assembly, arrangement of constituent parts, or disassembly of the endoplasmic reticulum.
Identifier: GO:0007029
Synonyms: endoplasmic reticulum organisation; ER organisation
Parent terms: is a organelle organization; part of endomembrane system organization
Child terms with annotated genes: endoplasmic reticulum membrane fusion (4); protein insertion into ER membrane (25); endoplasmic reticulum localization (1); endoplasmic reticulum polarization (1); endoplasmic reticulum tubular network organization (15); endoplasmic reticulum membrane organization (10)
Aspect: biological process
Evidence codes: IBA biological aspect of ancestor; IEA electronic annotation; ISS sequence or structural similarity

Genes annotated directly (2):
- CAV2 (caveolin 2): involved in, ISS
- LRRK2 (leucine rich repeat kinase 2): involved in, IBA; IEA

Genes annotated directly: involved in, IEA (9):
LNPK, SEC16B, TOR1B, MAPK15, VAPB, BNIP1, A0A287BDP1, TMCC1, SEC16A

Genes annotated directly: involved in, IBA (5):
ATL2, SPTSSB, RNF112, ATL1, ATL3

Further genes annotated to more specific terms (41):
TRAM2, EMC6, RAB18, RTN2, SEC61A1, POLR2M, EMC1, EMC10, TMEM170A, REEP4, EMC4, RTN4, VCPIP1, GET1, EMC9, REEP3, CAMLG, NCLN, RETREG3, SHTN1, EMC2, ZFYVE27, TRAM1L1, BAG6, RAB5IF,
MMGT1, TMEM33, EMC3, TMCO1, DMTN, WNK1, EMC8, TMEM147, LPCAT3, REEP1, LOC100626015, WDR83OS, STX18, GET3, GET4, CCDC47
